# Stickler syndrome

Organism: Homo sapiens
Source: Alliance of Genome Resources disease annotations
Evidence codes: IAGP association of genotype and phenotype; IEA electronic annotation

A syndrome that is characterized by a distinctive facial appearance, eye abnormalities, hearing loss, and joint problems.

Associated genes (1):
- COL11A2 (collagen type XI alpha 2 chain): implicated via orthology, IEA based on Col11a2 (Mmu)

Associated genes: implicated, IAGP (4):
COL2A1 COL9A1 COL9A2 COL9A3

Further genes annotated to more specific terms (1):
- COL11A1 (collagen type XI alpha 1 chain)

Identifier: DOID:0080046
Parent terms: is a syndrome; is a connective tissue disease
Child terms with annotated genes: Stickler syndrome 2 (1); Stickler syndrome 1 (1); otospondylomegaepiphyseal dysplasia, autosomal dominant (1)
